IL22 (Homo sapiens): relations recorded in MSigDB transcription factor motif sets

IL22 has its expression controlled by ATF3; E4F1; GATA1; GATA3; GTF2A1; GTF2A2; HMGA1; LEF1; MECOM; MEF2A; RORA; STAT5B; STAT6; TCF3; ZEB1.